# Zfp780b

Organism: Mus musculus
Source: miEAA, miRTarBase mature

microRNAs (18):
- mmu-miR-10a-5p
- mmu-miR-10b-5p
- mmu-miR-1195
- mmu-miR-1199-5p
- mmu-miR-1894-5p
- mmu-miR-298-5p
- mmu-miR-3089-5p
- mmu-miR-339-5p
- mmu-miR-380-3p
- mmu-miR-381-3p
- mmu-miR-3967
- mmu-miR-5121
- mmu-miR-5135
- mmu-miR-539-3p
- mmu-miR-665-3p
- mmu-miR-709
- mmu-miR-741-3p
- mmu-miR-804
